hsa-miR-4709-5p
Homo sapiens, Harmonizome dataset TargetScan Predicted Conserved microRNA Targets

Link: http://www.targetscan.org/cgi-bin/targetscan/vert_70/targetscan.cgi?mirg=hsa-miR-4709-5p
Set type: microRNA
Association: target gene-microRNA associations predicted using conserved miRNA seed sequences
Measurement: association by computational motif search

Genes (330):
BRD10, SPRY1, SEPHS1, CTDSPL2, SLC25A3, JARID2, NDFIP1, ZNF706, EPN2, SLC6A16, DMRT1, CD109, RANBP17, SKIDA1, RTL3, DDX17, PPP1CC, CAPZA1, ASAP1, SAP30L, UHMK1, AFF3, PAPPA, ARHGEF9, VSTM2B,
WNK1, FAM76B, HMG20A, ANKS1B, MEX3B, ZIC1, AKAP1, TRAPPC2, NRG2, GAS7, TCP11L1, ATOSA, NRAS, DMBT1, PLXNA2, RANBP9, PRKD1, DNAJC5, WDR33, NOX4, ARPP19, ATXN3, NR3C2, NFYA, KCNIP2,
HS6ST3, ELK3, HYCC2, DDA1, GSPT1, RHPN2, ZNF606, SINHCAF, TAOK2, EIF4G2, PLAG1, LDAF1, DAPK1, LAMC2, ZNF197, CRIPTO, BMF, ATXN7L1, CDH11, MAPKAPK2, SEPTIN7, TSN, NOLC1, FAM120A, SNAP91,
OPTN, BTG2, SMAP2, ARX, STAM, ST6GAL2, ZNF521, WTAP, MCMBP, MAP3K2, PDGFRA, UBE4A, HDAC11, IFFO2, NOL4, ZNF185, KCTD15, TSC22D1, TTC19, ELOVL4, INTS6, CDK14, SUB1, ZFAND4, PBX3,
CACNA1C, ZNF629, GGCX, CLDN11, SLC2A1, CHST1, ZNF410, PTGES3, EDEM3, MAP4K4, C1orf21, RNF185, ATP8B1, STRN3, CELF4, PFN2, MAPT, HSBP1, TUSC2, VAT1L, CAMK2D, GAB2, TRPC5, APAF1, PTPRF,
DPYSL5, RAP1A, EFR3B, FOXJ3, ADAMTS19, FRS3, ZNF148, COPS2, SLC25A44, SNRNP70, ENOX2, OLFML2A, FEM1C, PAPOLA, FLT1, ESRP2, MBP, RARA, DNAJC27, HIVEP2, SNN, PSMA5, PTPN4, ARMC5, BACH2,
SLCO3A1, ELAVL2, ZMYM2, CHMP1B, JPT1, RFX3, CHD2, MAGI1, RAP1B, VANGL2, SDC4, FAR1, SLC8A2, JADE2, PTPRB, NACC2, WDR1, FBXW7, FAM43A, CASZ1, PCGF5, CTTNBP2NL, OTUD4, FAM168B, DACH1,
ZCCHC14, HNRNPDL, TTBK2, SOX6, MAGED1, MBNL1, TBC1D13, NR1D2, KAT7, FNDC3B, LUC7L3, EIF4A2, ELMOD1, MEF2C, LDLRAD4, MTOR, RBM14, MAP3K1, PGBD5, FGF9, RNF24, AGFG1, BCL11A, RAP2B, GDF6,
HNRNPA1, SPATA13, SUPT16H, FHIP2A, ANKRD44, LRRTM3, ZNRF3, PICALM, MEF2D, TUBB2B, SPATS2L, MEIS2, PDS5A, CLASP2, MOCS1, FBXL16, JMY, EIF2S2, IRS1, INPP5A, ANKRD17, FCHSD2, FOXP2, SPTY2D1, CD47,
GFAP, ZC3H12A, RLIM, PIGA, TBC1D22A, RORA, TEX261, PAPOLG, OLFM1, BNC2, B3GNT1, CDK8, SP3, DLX3, ZNF25, AEBP2, CMIP, SP1, ARRDC3, SPCS2, TBC1D30, SLC4A4, MAPKBP1, CD2AP, KIF3C,
ATP6V1C2, NCS1, ARB2A, SHISA9, MBD6, PRTG, MYH10, NEUROD2, MICALL1, GNAT1, PHLPP2, KSR2, PDCD4, ZFHX3, SFMBT1, CHD7, THAP2, TLL2, SOX4, SYT14, WAC, PPP1R12A, MRPL22, GRB10, PRKAA2,
DHDDS, TMEM151B, MAPK1, CUL3, ZMAT3, ZC3H12C, WIZ, NFIB, IPO5, NR2F2, HDAC4, SLC9A6, POU2F1, THRB, PEA15, USP12, LPGAT1, PTAR1, MLLT6, QKI, HS2ST1, PITPNM3, STXBP5L, DYRK1A, RALBP1,
SAMD12, LARP1, STRN, AGPAT3, SHANK2, XIAP, ONECUT2, NPTX1, KLF6, APBB2, ARHGAP5, CDC14B, INO80D, LARP4B, KCMF1, USF3, IGF2BP1, DCX, LMLN, DNAL1, RAB14, RUNX1T1, AGO1, RRP15, GAB1,
PLXDC1, FOXN3, CPEB2, PRICKLE2, GOSR1
